Organism: Mus musculus
Source: TransmiR v3, ChIP-seq

Level 1: binding at a predicted promoter (21):
- mmu-mir-1197
- mmu-mir-12193
- mmu-mir-143
- mmu-mir-145a
- mmu-mir-193b
- mmu-mir-203
- mmu-mir-299a
- mmu-mir-3074-2
- mmu-mir-323
- mmu-mir-329
- mmu-mir-365-1
- mmu-mir-379
- mmu-mir-380
- mmu-mir-411
- mmu-mir-5128
- mmu-mir-5620
- mmu-mir-6236
- mmu-mir-7015
- mmu-mir-7079
- mmu-mir-7082
- mmu-mir-758

Level 2: binding at a promoter supported by high-throughput data (1):
mmu-mir-3077

Transcription factor: Snai2 (snail family zinc finger 2)
